RNF146 (Homo sapiens): relations recorded in curated interaction databases

RNF146 interacts with AFDN (BioGRID) [PMID 27521426]; AJUBA (BioGRID) [PMID 27521426]; AMOT (BioGRID) [PMID 27521426]; AMOTL1 (BioGRID) [PMID 27521426]; AMOTL2 (BioGRID) [PMID 27521426]; APC (BioGRID) [PMID 23277359]; ATP5F1A (BioGRID) [PMID 21825151]; AXIN2 (BioGRID) [PMID 21478859, 27521426]; BLZF1 (BioGRID) [PMID 21478859]; BRD7 (BioGRID) [PMID 30940648]; CDC42EP4 (BioGRID) [PMID 33961781]; CETN2 (IntAct/BioGRID) [PMID 26186194, 28514442, 33961781]; CHD1L (IntAct/BioGRID) [PMID 21799911, 26186194, 28514442, 33961781]; CUL3 (BioGRID) [PMID 35563538]; CUX1 (IntAct) [PMID 21799911]; DDB1 (IntAct) [PMID 21799911]; DHX15 (IntAct) [PMID 21799911]; DLG1 (IntAct) [PMID 21799911]; FHL3 (BioGRID) [PMID 34150617]; FLNA (IntAct) [PMID 21799911]; FRMD4B (BioGRID) [PMID 27521426]; H1-2 (BioGRID) [PMID 21825151]; H2AC21 (BioGRID) [PMID 26186194]; HK1 (BioGRID) [PMID 36681688]; HLTF (IntAct/BioGRID) [PMID 21799911, 21825151, 26186194].
RNF146 interacts with HNRNPU (BioGRID) [PMID 21825151]; HSP90AB4P (BioGRID) [PMID 33961781]; HSPA5 (BioGRID) [PMID 21825151]; HSPA9 (BioGRID) [PMID 21825151]; HUWE1 (IntAct) [PMID 21799911]; IARS1 (IntAct) [PMID 21799911]; IPO5 (BioGRID) [PMID 21825151]; IPO7 (BioGRID) [PMID 21825151]; IQGAP1 (IntAct) [PMID 21799911]; KASH5 (IntAct/BioGRID) [PMID 25416956, 27107012, 32296183]; LIG3 (IntAct/BioGRID) [PMID 21799911, 26186194, 28514442, 33961781]; LLGL1 (BioGRID) [PMID 27521426]; LLGL2 (BioGRID) [PMID 27521426]; LRPPRC (IntAct) [PMID 21799911]; MAGI3 (IntAct) [PMID 21799911]; MAVS (BioGRID) [PMID 35733260]; MPDZ (BioGRID) [PMID 27521426]; MPP7 (IntAct) [PMID 21799911]; NCL (BioGRID) [PMID 21825151]; NDUFAF3 (IntAct/BioGRID) [PMID 32296183]; NDUFV1 (IntAct) [PMID 32814053]; NF2 (BioGRID) [PMID 27521426]; OTUD5 (BioGRID) [PMID 32958691]; PARD6A (BioGRID) [PMID 27521426]; PARD6G (BioGRID) [PMID 27521426].
RNF146 interacts with PARP1 (IntAct/BioGRID) [PMID 21799911, 21825151, 26186194, 28514442, 35271311]; PARP2 (IntAct/BioGRID) [PMID 21799911, 21825151, 26186194, 28514442, 33961781]; PATJ (BioGRID) [PMID 27521426]; PFN2 (IntAct/BioGRID/HPRD) [PMID 16169070]; PRKCZ (BioGRID) [PMID 27521426]; PRKDC (IntAct) [PMID 21799911]; PTEN (BioGRID) [PMID 25547115]; PTPN13 (IntAct) [PMID 21799911]; PXN (BioGRID) [PMID 27521426]; RAD50 (IntAct) [PMID 21799911]; RFC1 (IntAct) [PMID 21799911]; RPA1 (IntAct) [PMID 21799911]; RPA2 (IntAct) [PMID 21799911]; RPS27A (IntAct) [PMID 21799911]; RUVBL2 (IntAct) [PMID 21799911]; SCRIB (BioGRID) [PMID 27521426]; SH3BP2 (BioGRID) [PMID 22153076]; SH3BP5 (BioGRID) [PMID 34128958]; SH3BP5L (BioGRID) [PMID 34128958]; SMARCAL1 (IntAct) [PMID 21799911]; SNAI2 (BioGRID) [PMID 34150617]; SPTBN1 (IntAct) [PMID 21799911]; SSRP1 (IntAct/BioGRID) [PMID 21799911, 26186194, 28514442, 33961781]; STK11 (BioGRID) [PMID 31554794]; SUPT16H (IntAct/BioGRID) [PMID 21799911, 26186194, 28514442, 33961781].
RNF146 interacts with TGFBR1 (BIND/HPRD) [PMID 15761153]; TNKS (IntAct/DIP/BioGRID) [PMID 21799911, 25327252, 29604130, 32698014]; TNKS2 (IntAct/BioGRID) [PMID 21799911, 27521426]; TRAF2 (IntAct/BioGRID) [PMID 25416956, 32296183]; TUBB (BioGRID) [PMID 21825151]; TUBGCP4 (IntAct/BioGRID) [PMID 25416956]; UBE2D1 (BioGRID) [PMID 25327252]; UBE2D2 (BioGRID) [PMID 25327252]; UBE2D3 (BioGRID) [PMID 21825151, 25327252]; UBE2G2 (IntAct/BioGRID) [PMID 19690564]; UBE2H (IntAct/BioGRID) [PMID 19549727]; WDCP (IntAct) [PMID 21799911]; WFS1 (IntAct) [PMID 32814053]; WRN (IntAct) [PMID 21799911]; XPC (IntAct/BioGRID) [PMID 26186194, 28514442, 33961781]; XPO1 (BioGRID) [PMID 26673895, 30029878]; XRCC1 (IntAct/BioGRID) [PMID 21799911, 21825151]; XRCC5 (BioGRID) [PMID 21825151]; XRCC6 (BioGRID) [PMID 21825151]; ZMYM1 (IntAct) [PMID 21799911].